Organism: Canis lupus familiaris
Source: Gene Ontology annotations
Aspect: molecular function
Evidence codes: IEA electronic annotation; ISS sequence or structural similarity

Genes annotated directly (4):
- OPN3 (opsin 3): enables, IEA
- OPN4 (opsin 4): enables, IEA
- OPN5 (opsin 5): enables, IEA
- RHO (rhodopsin): enables, ISS

GO term: 11-cis retinal binding
Binding to 11-cis retinal, an isomer of retinal that plays an important role in the visual process in most vertebrates. 11-cis retinal combines with opsin in the rods (scotopsin) to form rhodopsin or visual purple. Retinal is one of the three compounds that makes up vitamin A.
Identifier: GO:0005502
Synonyms: 11-cis retinaldehyde binding
Parent terms: is a retinal binding
